# PMC10117100-msphere.00056-23-s0008.xlsx-2B-Supplementary Table S2B mRNAseq Analysis Genes Significantely Downregulated Upon E2F4-5 Knockdown In 38HK E2F4

Organism: Homo sapiens
Source: Enrichr library Rummagene transcription factors
Set type: gene sets mined from supplementary tables of open-access papers
Resource: https://rummagene.com/

Genes (1736):
A4GALT AACS AARS1 AASDH ABAT ABCA4 ABCA7 ABCB10 ABCC3 ABHD14B ABHD17C ABHD18 ABHD3 ABHD8 ABITRAM ABR ABRAXAS1 ABTB3 ACAD10 ACADS ACADVL ACAP2 ACBD4 ACLY ACO2
ACOT11 ACOT7 ACOX1 ACP6 ACP7 ACSL4 ACSS2 ACTA1 ACTA2 ACTBL2 ACTG2 ACTN4 ACTR1B ACTR8 ACYP1 ADAM15 ADAM19 ADAM8 ADAM9 ADAMTS12 ADAMTSL4 ADCK1 ADCK5 ADD3 ADGRF1
ADIPOR1 ADM2 ADORA2B ADTRP AEBP1 AFAP1 AFAP1L1 AFAP1L2 AFG3L2 AGAP2 AGBL2 AGER AGK AGPAT1 AGR2 AIF1L AIFM3 AKAP7 AKIP1 AKR1C1 AKR1C2 AKR1C3 AKR1C4 AKT1S1 AKT3
ALAS1 ALDH16A1 ALDH1A3 ALDH1L1 ALDH3A1 ALDH3B1 ALDH4A1 ALDH9A1 ALDOC ALG5 ALKBH3 ALOX12B ALOX15B ALS2CL AMACR AMIGO2 AMMECR1 AMOTL2 AMZ2 ANAPC16 ANGPTL2 ANGPTL4 ANKMY2 ANKRD13A ANKRD65
ANKZF1 ANO1 ANO9 ANXA10 ANXA2 ANXA2P2 ANXA3 ANXA6 ANXA7 ANXA8 ANXA8L1 AP2A2 AP3S2 AP5B1 AP5M1 APOBEC3B APOBEC3D APOBEC3F APOBEC3G APOBEC3H APOC1 APOE ARAP3 ARCN1 ARF4
ARFGAP2 ARFGAP3 ARG2 ARHGAP1 ARHGAP12 ARHGAP29 ARHGEF1 ARHGEF2 ARHGEF39 ARHGEF40 ARHGEF9 ARL14 ARL6IP6 ARMCX4 ARNT ARPIN ARSI ASAP3 ASB9 ASCC1 ASGR1 ASH2L ASL ASS1 ATF2
ATF3 ATF4 ATF6 ATG10 ATIC ATMIN ATP2C2 ATP6V0E1 ATP8B3 ATRAID ATRIP AVL9 AVPI1 AZIN1 AZIN2 B3GALT4 B3GNT3 B3GNT7 B4GALT7 B9D1 BABAM2 BAIAP2 BAZ2B BBS10 BBS2
BCAR3 BCDIN3D BCKDHB BCS1L BET1L BGN BHLHE41 BICRAL BIK BLTP3A BLVRB BMAL2 BMP6 BOD1L1 BOLA1 BORCS5 BRCA1 BRD3 BSCL2 C1QTNF6 C2CD4C C5 CAB39 CABYR CACNB3
CAMK1 CAMK2N1 CAPG CAPN12 CAPN2 CAPNS1 CAPRIN2 CAPZA2 CARD11 CARNMT1 CAST CAV2 CAVIN2 CAVIN3 CBFB CBLC CBR3 CBR4 CBY1 CCDC15 CCDC17 CCDC25 CCDC43 CCDC51 CCDC68
CCDC69 CCDC78 CCDC80 CCDC9B CCHCR1 CCNA1 CCNC CCNDBP1 CCNO CCS CD151 CD40 CDA CDC20 CDC23 CDC42EP1 CDC45 CDC6 CDC7 CDCA7 CDCA7L CDH11 CDK19 CDK5RAP3 CDKN2C
CDKN3 CDPF1 CDT1 CDYL CEBPB CELSR2 CEMIP CENPH CENPM CEP104 CEP19 CEP192 CEP290 CEP44 CERS1 CETN3 CFAP20DC CFAP251 CFAP263 CFAP36 CFAP53 CFAP97 CHAC1 CHAF1B CHCHD5
CHEK1 CHML CHMP2A CHRNA5 CHST14 CIB1 CKB CLDN4 CLDN7 CLIC3 CLINT1 CLIP1 CLK3 CLMP CLSTN3 CLU CMC1 CMTM7 CMTR1 CNBD2 CNGA1 CNIH3 CNOT10 CNOT8 CNP
COASY COG4 COL13A1 COL17A1 COL1A1 COL1A2 COL27A1 COL4A6 COL8A1 COMMD2 COPG1 COPS7B COPZ2 COQ4 COQ5 COQ8B CORO1A CORO1B COX18 COX5A CPNE3 CPNE7 CPSF3 CPT2 CRABP1
CRABP2 CREB3L4 CRK CRTC1 CSE1L CSNK1A1 CSRP1 CSRP2 CTF1 CTH CTNNAL1 CTSB CTSH CTSS CUEDC2 CUL7 CUL9 CXCL10 CYB561A3 CYB5R1 CYP24A1 CYP26B1 CYP2B6 CYP2S1 CYP4F11
CYP4F12 CYP4F2 CYREN CYSRT1 CYTH3 CZIB D2HGDH DAB2 DAGLA DALRD3 DAP DARS2 DAZAP2 DCAF10 DCAF12 DCTN2 DDAH2 DDB2 DDIT3 DDR2 DDRGK1 DDX39A DDX59 DDX60 DENND2A
DENND3 DEPP1 DERA DERL2 DESI1 DFFA DGKQ DHRS1 DHRS4 DHRS4L1 DHRS4L2 DHTKD1 DHX37 DHX58 DIMT1 DIP2B DKK1 DLGAP4 DLK1 DLK2 DLL1 DLST DMC1 DNAJA3 DNAJB1
DNAJC22 DNAJC6 DNHD1 DNMT1 DOC2A DOK1 DOK4 DPH5 DRAP1 DRC8 DSCC1 DSN1 DTX3 DTX4 DUOX1 DUOXA1 DUSP6 DUSP9 DUT DYSF E2F2 E2F4 E2F5 EBP ECH1
ECI1 ECM1 ECM2 EFCAB11 EFEMP2 EFNB3 EFS EGLN1 EHBP1L1 EHD3 EHMT2 EIF1AX EIF1AY EIF2B3 EIF2D EIF2S2 EIF6 EIPR1 ELF1 ELF3 ELMO3 ELP6 EMB EMC4 EML2
EML3 EMP3 ENDOV ENO3 ENTPD5 EPB41L1 EPG5 EPHA2 EPHX1 EPN2 EPOR EPS8L1 ERBB2 ERCC1 ERCC6 ERG28 ERLIN1 ERLIN2 ERMAP ERMARD ERN1 ERO1A ESRP1 ESYT2 ETFB
ETHE1 ETS1 ETV4 EWSR1 EXOC1 EXOSC1 EZR FADS1 FADS2 FAM114A1 FAM117A FAM120C FAM149B1 FAM167A FAM216A FAM234A FAM50A FAM91A1 FANCL FARSA FARSB FASN FBF1 FBLIM1 FBLN2
FBXL16 FBXO17 FBXO21 FBXO27 FBXO4 FBXO6 FBXW4 FBXW8 FCGRT FCHSD1 FDFT1 FDPS FERMT1 FGFBP1 FGGY FH FHL1 FHL2 FHL3 FIBP FITM2 FKBP10 FKBP3 FKBP9 FLII
FLNC FLYWCH1 FLYWCH2 FN1 FN3KRP FNBP1 FNDC4 FOSB FOSL1 FOXE1 FOXJ2 FOXJ3 FOXL1 FOXQ1 FPGS FRA10AC1 FSTL1 FSTL3 FTH1 FTSJ1 FUNDC1 FUT8 FUZ FYB1 FZD2
G6PC3 GAA GALE GALK1 GALNT1 GALNT12 GCHFR GCLC GDPD5 GDPGP1 GEMIN6 GGPS1 GJB4 GLE1 GLO1 GLRX GLT8D1 GMCL1 GMCL2 GMIP GMPPA GOLGA1 GOLGA5 GOLM2 GORASP1
GPATCH11 GPKOW GPR107 GPR137 GPR161 GPR173 GPRC5A GPRC5C GPSM1 GPSM3 GRB7 GRHPR GRIN2D GRPEL2 GSDMD GSDME GSS GSTK1 GSTO2 GSTZ1 GTF2F2 GTF2H5 GTF3A GTF3C3 GUCA1B
GUF1 GUSB GYS1 GZF1 H1-0 H6PD HACD3 HACL1 HAPLN3 HAT1 HAUS1 HAUS2 HAUS4 HBEGF HCFC1R1 HDAC5 HDDC3 HEMK1 HERPUD1 HEXD HEXIM1 HEXIM2 HFE HGH1 HGS
HGSNAT HID1 HIF1A HIGD1A HINT3 HMBS HMCES HMG20A HMG20B HMGA1 HMGB2 HMGCL HMGCS1 HMGN2 HNRNPC HNRNPCL1 HNRNPCL2 HNRNPCL4 HNRNPH3 HOOK3 HOXA1 HOXA2 HOXB9 HOXC12 HPS1
HPS4 HR HRCT1 HS1BP3 HSBP1L1 HSD17B2 HSD17B7 HSD17B8 HSDL2 HSP90AA1 HSP90AA4P HSPA1L HSPA5 HSPD1 HTATIP2 HYAL3 IAH1 IBTK ICA1L ICAM1 IDH1 IDH2 IFI27 IFI27L1 IFI27L2
IFI35 IFI44 IFIT1 IFIT1B IFIT2 IFNGR2 IFRD1 IGF2BP3 IGFBP3 IGFBP4 IGFBP6 IGFBP7 IL1A IL1B IL1RN IL20RB IL24 IL31RA IL33 IL33R IL7R ILKAP IMPA1 IMPA2 IMPACT
IMPDH2 INAVA INCENP INF2 INHA INHBA INHBE INO80C INSIG1 INTS13 INTS14 INTS3 INTS8 INVS IPO13 IQSEC2 IRF3 IRF5 ISCA2 ISG20 ITGA3 ITGAV ITGB1 ITGB1BP1 ITGB2
ITGB4 ITGB5 ITGB7 ITGB8 ITPA ITPK1 ITPKC ITPR1 IVNS1ABP JDP2 JOSD1 JOSD2 JRKL KATNAL1 KAZALD1 KCMF1 KCNAB3 KCND1 KCNN4 KCTD11 KCTD12 KDELR3 KDM7A KDSR KHK
KIAA0586 KICS2 KIF3B KIFBP KIZ KLC3 KLHDC2 KLHL12 KLHL21 KLHL22 KLHL27 KLK1 KLK10 KLK5 KLK6 KLK8 KNOP1 KNTC1 KRT14 KRT15 KRT18 KRT19 KRT6A KRT6B KRT6C
KRT7 KRT8 KRT80 KRT81 KRT83 KRT85 KYAT3 LAMA3 LAMB2 LAMB3 LAMC2 LAMP2 LAMTOR2 LARS2 LASP1 LBH LBHD1 LCA5L LCK LCN2 LDLR LDLRAP1 LDOC1 LEMD2 LENG9
LETM2 LETMD1 LGALS1 LGALS3 LGALS7 LGALS7B LGR4 LHFPL2 LHFPL6 LIAS LIPG LLGL2 LMNA LOXL2 LPCAT3 LPCAT4 LPXN LRG1 LRRC59 LRRC8A LRRCC1 LRRK1 LRSAM1 LSS LTBP2
LTBP3 LXN LYRM1 MAGED1 MAGED2 MALL MAN1B1 MAN2A1 MAN2A2 MANF MANSC1 MAP1A MAP2 MAP2K4 MAP3K13 MAP4K4 MAPDA MARCKSL1 MARVELD2 MATN3 MAU2 MBNL2 MCAM MCCC1 MCM2
MCM3 MCM4 MCM5 MCM6 MCM7 MCTS1 MCU MDGA1 MDK ME2 MED11 MED12 MED15 MED18 MED29 MELTF MEPCE METTL15 METTL15P1 METTL23 METTL25B METTL5 METTL8 MFSD1 MGAT2
MGAT4B MGLL MGST1 MICAL1 MID1IP1 MIF4GD MISP MKNK1 MKRN1 MKRN4P MKS1 MLH1 MLPH MLST8 MLYCD MMAB MMP14 MMP17 MMP19 MMP2 MMP28 MNMIP1 MOCOS MORN1 MOSPD2
MPG MPI MPP1 MPPE1 MRC2 MRM1 MRPL1 MRPL10 MRPL2 MRPL21 MRPL33 MRPL40 MRPL45 MRPS11 MRPS16 MRPS21 MSRB2 MST1 MST1L MST1R MT1X MT2A MTHFD1 MTHFD2 MTHFR
MTIF2 MTMR11 MUC1 MVD MVP MXD4 MYADM MYBL2 MYH15 MYH3 MYL9 MYO19 MYO1B MYO1C MYO1D MYO7A MYOF NAA38 NAA80 NAAA NADK2 NAGLU NALF2 NANS NBR1
NCAPG NCSTN NDRG1 NDRG3 NDUFA6 NDUFB10 NDUFC2 NDUFC2-KCTD14 NDUFV2 NEK8 NEMP2 NEURL1 NFKB2 NFU1 NGFR NHSL3 NIBAN2 NIPSNAP2 NIT1 NIT2 NKAP NLRP1 NLRX1 NME3 NMNAT1
NMRAL1 NMRK1 NNMT NOB1 NOC4L NOL3 NOL8 NOS3 NPAS2 NPRL3 NQO1 NR1H3 NRAS NRG1 NRN1 NRP1 NRP2 NSL1 NT5C NT5C3A NT5DC1 NT5E NT5M NUDCD3 NUDT12
NUDT16 NUDT19 NUDT2 NUP188 NUP50 NUP58 OARD1 OAS1 OAS2 OAS3 OASL OBSL1 OCEL1 OCIAD2 OIP5 OLFML2A OMA1 OPLAH OPRL1 ORAI3 OSBP2 OSBPL1A OSBPL2 OSBPL6 OSBPL9
OSER1 OSGEPL1 OSGIN1 OXA1L OXLD1 P2RX4 P3H1 P3H4 P4HA1 PABPC1L PACSIN3 PAGR1 PAN2 PAPSS1 PAPSS2 PAQR4 PAQR6 PAQR7 PARN PARP3 PARP6 PARVA PARVB PBLD PC
PCDH1 PCED1A PCED1B PCGF2 PCID2 PCK2 PCOLCE PCSK5 PCYOX1 PCYT2 PDCD2 PDE2A PDE4DIP PDE6D PDIA5 PDLIM1 PDLIM4 PDP2 PDPR PDSS2 PELI3 PEX1 PEX10 PEX12 PEX14
PEX2 PEX6 PFKFB2 PFKP PGAP2 PGGHG PGLS PGM1 PGM3 PHETA2 PHF1 PHF19 PHF20 PHF3 PHF7 PHF8 PHKA1 PHLDA1 PHLDA3 PHLPP1 PHTF2 PHYH PHYHD1 PIGB PIGL
PIGP PIGQ PIGV PIH1D1 PIK3C2A PIK3CB PIM1 PIM3 PINK1 PIR PKLR PKN1 PKP2 PKP3 PLA2G6 PLAC8 PLAU PLAUR PLCB3 PLCD1 PLCD3 PLD2 PLD3 PLEKHA4 PLEKHA6
PLEKHA7 PLEKHB2 PLGRKT PLOD1 PLP2 PLPP2 PLPP5 PLSCR1 PLXND1 PMAIP1 PMP22 PMS2 PMVK PNMA1 PNO1 PNP PNPLA3 PNPO POLD1 POLD4 POLM POLR3GL PORCN POT1 POU6F1
PPARA PPM1M PPM1N PPOX PPP1R11 PPP1R12C PPP1R15A PPP1R35 PPP1R3E PRAF2 PRCD PRDX5 PREX1 PRICKLE3 PRIM1 PRIM2 PRIMPOL PRKACA PRKAG1 PRKAR1A PRMT3 PRNP PROCA1 PROSER2 PRPH
PRPSAP2 PRR11 PRR15 PRRG1 PRRT1 PRRX1 PRSS16 PRSS23 PRSS53 PSCA PSD4 PSMB10 PSMB4 PSMB8 PSMD10 PSMD13 PSMD4 PSME3IP1 PSPN PTBP1 PTGR1 PTGR3 PTGS1 PTHLH PTK2
PTK2B PTK6 PTPN18 PTPN6 PTPN9 PTPRB PTPRH PTPRN PTPRS PTRH1 PTTG1IP PVR PWP1 PXN PYCR1 PYGB PYGL PYM1 QPCTL QRICH2 QTRT1 RAB21 RAB23 RAB26 RAB27B
RAB2B RAB32 RAB3GAP1 RAB6A RAB6C RAB6D RABEPK RABGAP1 RABIF RAD17 RAD23A RAD51 RAD52 RADX RAET1E RAET1G RAET1L RANGRF RAP1GDS1 RARA RARG RASEF RASGRF1 RASSF1 RBCK1
RBM12 RBM28 RBM38 RBPJ RCC1L RCCD1 RCN3 RECQL RECQL5 REEP2 REL RELL1 RETSAT REXO5 RFC2 RFXANK RFXAP RGCC RGL3 RGS19 RGS20 RHBDF2 RHBDL2 RHNO1 RHOBTB1
RHOF RIGI RIN1 RINL RINT1 RIOK3 RIOX2 RIPOR1 RLBP1 RMI2 RNASEH2B RNF113A RNF13 RNF135 RNF141 RNF145 RNF167 RNF170 RNF185 RNF187 RNF208 RNF215 RNF24 RNPEP RNPEPL1
RPH3AL RPL10L RPL22L1 RPP25 RPP25L RPRD1B RPS12 RPUSD3 RRAS RRM2 RSPH3 RTCA RTKN RTN4IP1 RTN4R RUSF1 S100A14 S100A4 S100A6 SACK1E SACK1G SARS2 SCARB1 SCD SCNN1A
SDC1 SDHAF4 SDHC SDSL SEC14L2 SEC23B SEC24C SEC61B SEL1L3 SEMA3B SEMA6C SEPTIN10 SERAC1 SERBP1 SERINC5 SERPINB1 SERPINB13 SERPINB3 SERPINB4 SERPINB6 SERPINE2 SF3B3 SFN SFR1 SFXN3
SH3D19 SH3GLB1 SH3PXD2B SHARPIN SHMT1 SHMT2 SIAE SIGIRR SIGMAR1 SIL1 SIPA1 SIRT1 SIRT3 SIRT5 SLC13A3 SLC16A13 SLC16A3 SLC16A5 SLC18B1 SLC1A4 SLC1A5 SLC20A1 SLC24A1 SLC25A11 SLC25A29
SLC25A35 SLC27A3 SLC29A3 SLC2A1 SLC33A2 SLC35A3 SLC35B4 SLC35C1 SLC35F6 SLC35H1 SLC37A2 SLC37A4 SLC38A5 SLC39A4 SLC39A7 SLC43A1 SLC43A3 SLC49A4 SLC50A1 SLC67A1 SLC7A2 SLC7A8 SLC9A5 SLC9A8 SLC9D1
SLFN11 SLFN13 SLFN5 SLTM SMARCA1 SMARCAL1 SMC1A SMIM14 SMIM19 SMIM29 SMOX SMPDL3B SNCA SNRPE SNX17 SNX9 SOAT1 SOCS2 SORBS3 SOX13 SOX15 SOX9 SPA17 SPACA9 SPAG4
SPATA2 SPATA20 SPDEF SPG11 SPIN4 SPOCD1 SPP1 SPSB2 SPTLC3 SQOR SQSTM1 SRBD1 SREBF1 SRPRA SRPX2 SRRM3 SSH3 ST6GALNAC2 STAB1 STAC STAMBP STAMBPL1 STARD3NL STARD7 STAT2
STAT5A STAT6 STC2 STEAP1 STEAP1B STIMATE STING1 STK10 STK16 STK39 STMN1 STMP1 STN1 STOML1 STON1 STON1-GTF2A1L STRADB STX4 STX5 STYXL1 SUMF1 SUMF2 SURF1 SWI5 SYMPK
SYNE3 SYT12 SYTL3 SYTL4 TACC1 TADA3 TAF12 TAF15 TAF6 TALDO1 TARS2 TATDN3 TBC1D22A TBL2 TCEA2 TCFL5 TCIRG1 TCP11L2 TDG TDP1 TEAD2 TESMIN TEX2 TEX261 TEX264
TFCP2L1 TFPI2 TGFA TGFB1 TGFB1I1 TGM2 THBD THBS1 THBS3 THEM4 THOC6 THOC7 THSD4 THYN1 TIMELESS TIMM8A TIMMDC1 TIMP1 TIMP3 TINAGL1 TIPIN TJAP1 TK1 TK2 TKFC
TLCD1 TLCD2 TLE1 TM2D3 TM7SF2 TM9SF3 TMBIM6 TMC4 TMC6 TMC8 TMCC1 TMCO4 TMEM106A TMEM107 TMEM116 TMEM129 TMEM134 TMEM139 TMEM141 TMEM143 TMEM147 TMEM14B TMEM14C TMEM14DP TMEM14EP
TMEM150A TMEM183A TMEM183BP TMEM184A TMEM185B TMEM200B TMEM218 TMEM255B TMEM256 TMEM38B TMEM42 TMEM44 TMEM45A TMEM62 TMEM63A TMEM92 TMOD3 TMPRSS4 TNFAIP2 TNFRSF12A TNFRSF21 TNFSF12 TNFSF12-TNFSF13 TNFSF13 TNIK
TNK1 TNNI2 TNNT1 TNPO3 TNS2 TNS4 TOM1L2 TOMM34 TOP3A TOR4A TPBG TPM2 TPP1 TRADD TRAFD1 TRAPPC3 TRAPPC6B TRHDE TRIB1 TRIB3 TRIM25 TRIM27 TRIM41 TRIM47 TRIM6
TRIM65 TRIM66 TRIM69 TRIM8 TRIOBP TRMT1L TRNP1 TRPT1 TRPV2 TSC22D1 TSC22D3 TSKU TSPAN1 TSPAN15 TSPAN4 TSPAN6 TSPYL4 TTC12 TTC19 TTC22 TTC27 TTC32 TTC33 TTC7A TTLL12
TTPAL TUBG1 TUBGCP2 TWF1 TXN TXNDC11 TXNRD1 TYMS TYSND1 UACA UBAC1 UBC UBE2H UBE2Z UBL7 UBTD1 UFL1 UFSP2 UGDH UHRF1 ULK2 UNC119B UNC13D UNC45A UNC5B
UNG UPK1B UPP1 UQCC1 UQCC5 UQCRC2 UROD USO1 USP11 USP13 USP22 USP40 UTP6 UVSSA VAPA VARS1 VASH1 VCL VCPKMT VEGFA VILL VIM VIPAS39 VPS35L VPS39
VPS52 VRK1 VRK2 VRK3 WARS1 WASHC3 WASL WDFY1 WDHD1 WDR13 WDR18 WDR24 WDR25 WDR54 WDR55 WDR83 WDSUB1 WIPI1 WNK4 WNT10A WNT7B WNT9A WRN XBP1 XDH
XPC XRCC1 XRCC3 XYLB YBEY YEATS2 YIF1A YIF1B YIPF2 YIPF3 YIPF6 YWHAQ ZBTB43 ZC2HC1A ZC3H12A ZCRB1 ZCWPW1 ZDHHC20 ZDHHC24 ZDHHC4 ZFP62 ZFPL1 ZKSCAN1 ZMYM3 ZNF185
ZNF358 ZNF362 ZNF467 ZNF488 ZNF623 ZNF768 ZNHIT6 ZP3 ZSWIM1 ZSWIM7 ZYG11B

Study: PMC10117100
